# TG(24:1(15Z)/16:0/22:2(13Z,16Z))

Organism: Homo sapiens
Source: Harmonizome dataset HMDB Metabolites of Enzymes
Set type: metabolite
Association: protein-metabolite associations by manual literature curation
Measurement: association by literature curation

Genes (34):
APOA1, APOA4, APOA5, APOB, APOC3, APOE, CD36, CEL, CES1, CETP, CPT1A, CPT1B, CPT2, DGAT1, DGAT2, LIPA, LIPC, LIPE, LIPF, LIPG, LPL, MGLL, MOGAT1, MOGAT2, MOGAT3,
MTTP, P4HB, PLB1, PNLIP, PNLIPRP1, PNLIPRP2, PNPLA3, PNPLA4, SLC27A1

Link: http://www.hmdb.ca/metabolites/HMDB51955
